# short chain acyl-CoA dehydrogenase deficiency

Organism: Mus musculus
Source: Alliance of Genome Resources disease annotations
Evidence codes: IEA electronic annotation; TAS traceable author statement

A lipid metabolism disorder that is characterized by deficiency of the enzyme short chain acyl-CoA dehydrogenase that results in the inability to convert short chain fatty acids.

Associated genes (1):
- Acads (acyl-Coenzyme A dehydrogenase, short chain): implicated, TAS (Acads<del-J>) PMID:2712823 | implicated via orthology, IEA based on ACADS (Hsa)

Identifier: DOID:0080154
Synonyms: ACADSD; ACADS deficiency; Acyl-Coa dehydrogenase, short-chain, deficiency of; Deficiency of Butyryl-Coa Dehydrogenase; Lipid-Storage Myopathy Secondary to Short-Chain Acyl-Coa Dehydrogenase Deficiency; SCADD
Parent terms: is a lipid metabolism disorder
